Bromus pictus: curated Gene Ontology annotations
Source: UniProt-GOA
Evidence codes: EXP inferred from experiment

fructan beta-(2,1)-fructosidase activity (molecular function, GO:0033948)
- 1-FEHa (Fructan 1-exohydrolase): enables, EXP PMID:19789892
